# reverse cholesterol transport

Organism: Homo sapiens
Source: Harmonizome dataset GO Biological Process Annotations
Set type: biological process
Association: gene-biological process associations from curated gene annotations
Measurement: association by literature curation

The directed movement of peripheral cell cholesterol, cholest-5-en-3-beta-ol, towards the liver for catabolism. (Gene Ontology, GO_0043691)

Genes (16):
ABCA1, ABCA5, ABCG1, APOA1, APOA2, APOA5, APOC2, APOC3, APOE, APOM, CETP, CLU, LCAT, LIPC, LIPG, SCARB1

Link: http://amigo.geneontology.org/amigo/term/GO:0043691
